Organism: Homo sapiens
Source: DisGeNET, all sources
Class: Sign or Symptom

Score below 0.1, mostly text-mined (10):
- ADAR (adenosine deaminase RNA specific)
- ADD3 (adducin 3)
- ALB (albumin)
- ARG1 (arginase 1)
- C2 (complement C2)
- IL1A (interleukin 1 alpha)
- IL1B (interleukin 1 beta)
- PTGS2 (prostaglandin-endoperoxide synthase 2)
- SRY (sex determining region Y)
- SYMPK (symplekin scaffold protein)

Disease: Abdominal bloating
UMLS: C1291077
